Blastocystis sp. ATCC 50177/Nand II: curated Gene Ontology annotations
Source: UniProt-GOA
Evidence codes: EXP inferred from experiment

succinate-CoA ligase (ADP-forming) activity (molecular function, GO:0004775)
- SCSa (Succinate--CoA ligase [ADP-forming] subunit alpha): enables, EXP PMID:18452512
- SCSb (Succinate--CoA ligase [ADP-forming] subunit beta): enables, EXP PMID:18452512

hydrogenosome (cellular component, GO:0042566)
- SCSa: located in, EXP PMID:18452512
- SCSb: located in, EXP PMID:18452512
